Myotis yumanensis: curated Gene Ontology annotations
Source: UniProt-GOA
Evidence codes: ISS sequence or structural similarity

mitochondrial inner membrane (cellular component, GO:0005743)
- MT-CYB (Cytochrome b): located in, ISS
